Elevated urinary norepinephrine
Homo sapiens, DisGeNET, all sources

UMLS: C4025626
Class: Finding

Score 0.1 to 0.3 (15):
DLST, FH, GDNF, MAX, MDH2, RET, SDHA, SDHB, SDHC, SDHD, VHL, SLC25A11, KIF1B, SDHAF2, TMEM127
